Organism: Homo sapiens
Source: Gene Ontology annotations
Aspect: biological process
Further genes annotated only to more specific terms: 762
Evidence codes: IEA electronic annotation

Genes annotated directly: involved in, IEA (5):
HGF MACF1 MUL1 PIK3CD PRKN

GO term: regulation of anatomical structure morphogenesis
Any process that modulates the frequency, rate or extent of anatomical structure morphogenesis.
Identifier: GO:0022603
Synonyms: regulation of morphogenesis
Parent terms: is a regulation of developmental process
Regulates: regulates anatomical structure morphogenesis
Child terms with annotated genes: inhibition of neuroepithelial cell differentiation (1); regulation of germinal center formation (5); regulation of gastrulation (9); regulation of mitochondrial fusion (16); regulation of somitogenesis (4); regulation of cell morphogenesis (192); regulation of angiogenesis (350); regulation of sprouting of injured axon (2); regulation of dendrite morphogenesis (56); regulation of axonogenesis (105); regulation of blood vessel remodeling (12); regulation of morphogenesis of a branching structure (36); regulation of dendritic spine morphogenesis (44); regulation of mitochondrial fission (32); regulation of neural crest formation (1); regulation of lymphangiogenesis (4); regulation of morphogenesis of an epithelium (50); regulation of artery morphogenesis (12); regulation of animal organ morphogenesis (44); negative regulation of blood vessel morphogenesis (156); regulation of optic nerve formation (1)
